mitochondrial complex IV deficiency nuclear type 23
Homo sapiens, Rat Genome Database disease ontology annotations

A cytochrome-c oxidase deficiency disease characterized by infantile onset encephalopathy that has material basis in homozygous mutation in the COX11 gene on chromosome 17q22.

Identifier: DOID:0070485
Synonyms: MC4DN23
Parent terms: is a autosomal recessive disease; is a cytochrome-c oxidase deficiency disease
Evidence codes: IAGP association of genotype and phenotype

Genes annotated directly (1):
- COX11 (cytochrome c oxidase copper chaperone COX11): IAGP from ClinVar; IAGP from OMIM; IAGP from ClinVar PMID:25741868
